Organism: Homo sapiens
Source: Probes & Drugs

Targets (4):
- F3 (coagulation factor III, tissue factor): biochemical pActivity 9.62
- F7 (coagulation factor VII): biochemical pActivity 9.62
- NGFG: biochemical pActivity 8.03
- PROC (protein C, inactivator of coagulation factors Va and VIIIa): biochemical pActivity 7.41

Compound: PD127987
